Set: tracheal mucosa
Species: Homo sapiens
Database: Harmonizome dataset TISSUES Text-mining Tissue Protein Expression Evidence Scores
Description: The tracheal mucosa is columnar and ciliated. It is closely applied to the tracheal cartilages and to the interannular tissues between them. Mucous glands are liberally present. (BRENDA Tissue and Enzyme Source Ontology, BTO_0001390)
Set type: tissue
Association: protein-tissue associations from automated text-mining of biomedical literature
Measurement: association by text-mining

Genes (54):
- TAC1 (tachykinin precursor 1)
- ASNS (asparagine synthetase (glutamine-hydrolyzing))
- KNG1 (kininogen 1)
- TACR1 (tachykinin receptor 1)
- NPS (neuropeptide S)
- SEMA4B (semaphorin 4B)
- MME (membrane metalloendopeptidase)
- PYM1 (PYM1 exon junction complex associated factor)
- ABCE1 (ATP binding cassette subfamily E member 1)
- CASP5 (caspase 5)
- NALF2 (NALCN channel auxiliary factor 2)
- INVS (inversin)
- CXXC5 (CXXC finger protein 5)
- ALB (albumin)
- LCN1 (lipocalin 1)
- MID2 (midline 2)
- TNFSF15 (TNF superfamily member 15)
- VIP (vasoactive intestinal peptide)
- TARS1 (threonyl-tRNA synthetase 1)
- MPO (myeloperoxidase)
- ELANE (elastase, neutrophil expressed)
- MMP12 (matrix metallopeptidase 12)
- ELF3 (E74 like ETS transcription factor 3)
- HRH1 (histamine receptor H1)
- NCR3 (natural cytotoxicity triggering receptor 3)
- ERG (ETS transcription factor ERG)
- TRPV1 (transient receptor potential cation channel subfamily V member 1)
- ID4 (inhibitor of DNA binding 4)
- CD79A (CD79a molecule)
- STAB2 (stabilin 2)
- ARHGEF12 (Rho guanine nucleotide exchange factor 12)
- TACR3 (tachykinin receptor 3)
- ITGAV (integrin subunit alpha V)
- CST4 (cystatin S)
- TEF (TEF transcription factor, PAR bZIP family member)
- ARHGEF1 (Rho guanine nucleotide exchange factor 1)
- TRPM8 (transient receptor potential cation channel subfamily M member 8)
- CALCA (calcitonin related polypeptide alpha)
- FPR1 (formyl peptide receptor 1)
- TACR2 (tachykinin receptor 2)
- TRPC7 (transient receptor potential cation channel subfamily C member 7)
- SCN3A (sodium voltage-gated channel alpha subunit 3)
- HNMT (histamine N-methyltransferase)
- ACE (angiotensin I converting enzyme)
- LEF1 (lymphoid enhancer binding factor 1)
- CFTR (CF transmembrane conductance regulator)
- TRPA1 (transient receptor potential cation channel subfamily A member 1)
- CD38 (CD38 molecule)
- F2RL1 (F2R like trypsin receptor 1)
- ARSH (arylsulfatase family member H)
- SCN8A (sodium voltage-gated channel alpha subunit 8)
- SLC18A3 (solute carrier family 18 member A3)
- AOC3 (amine oxidase copper containing 3)
- FGF2 (fibroblast growth factor 2)
